Transcription factor: NR1H2 (nuclear receptor subfamily 1 group H member 2)
Species: Homo sapiens
Database: ChEA3 tissue library, prostate
Content: genes co-expressed with the factor in samples of this tissue

Co-expressed genes (300):
AIP, IKBKG, ERGIC3, CHMP1A, CD151, XAB2, FKBP8, STARD3, GPR108, CPNE1, PNPLA6, TM9SF4, MAF1, FBXW5, PPP6R1, MTCH1, BABAM1, SLC10A3, PPP2R1A, LSR, EIF3G, RNH1, MAP2K2, FASTK, PRKCSH,
WBP2, SNAPC2, R3HDM4, POR, ZNF784, STXBP2, AP2A1, TRPC4AP, SKIC2, LMAN2, ARHGEF18, RIC8A, ZNF581, COPE, RFNG, BBLN, ABHD8, ZBTB22, PIGT, CDIPT, MAN2B1, PFKL, UBXN1, DDA1, ZFPL1,
CDC37, VPS16, MPG, RAB11B, ADRM1, SCYL1, PCIF1, MYDGF, GPR137, PLD3, LMF2, SLC25A39, GPS1, FIZ1, COMMD5, LY6E, GIPC1, DDX41, KCTD2, ACOT8, ZNF524, TMEM259, HACL2, SPINT2, GPRC5C,
RNF5, ATP13A1, SCRN2, WDR83OS, YIF1A, GRN, HSPBP1, HGS, TMED1, TRADD, TRIM28, BCL2L1, VPS18, SLC52A2, C11orf68, MIGA2, NAT9, NOSIP, RXRB, SIPA1, CENPB, MANBAL, AP2M1, MCRS1, TMEM115,
BAG6, TMUB1, PIH1D1, TAFAZZIN, RBCK1, SIRT6, CDK9, TMED9, RNF31, BSG, SELENOO, CAPN1, AGPAT2, PPP1CA, FPGS, BCAP31, COPS7A, SPINT1, AAR2, CHMP4B, SLC39A7, TYK2, TECR, POLR2C, RAB35,
TARBP2, EDEM2, YJU2, RFXANK, U2AF2, UPF1, ZNF282, IDH3B, PEPD, IDH3G, UNC93B1, RPL18, DGCR2, INTS15, BACC1, MED25, PPP4C, FLOT1, CC2D1A, SHARPIN, RANBP3, UCKL1, GPAA1, RPL8, RAD23A,
UBE2Z, ARF1, SHISA5, MRPL38, CDC34, DGCR6L, VKORC1, BAP1, NELFB, PLD2, ACADVL, TFE3, STX5, DCAF15, YIPF3, PUF60, CCDC22, GNB2, SCAF1, SLC66A2, RABGGTA, UNC45A, RASSF7, PLIN3, TMEM9,
PTGES2, TOP3B, TUBGCP2, TPD52L2, SH3GL1, NIBAN2, BTBD2, ZNF358, RBM42, BAD, PIN1, ATXN7L3, ZNF837, PLEKHF1, GET3, RPS5, TWF2, DHX16, GAA, MCRIP1, PIP4P1, COASY, RTL8C, CSNK1G2, MBOAT7,
AKT1S1, CHTF8, MRPL10, TMEM184B, GMEB2, SERF2, ZNF408, GTPBP6, CENPT, ACTR1B, PITPNM1, KATNB1, UCK1, THAP11, SHKBP1, INTS5, GNA11, POLRMT, ZFYVE1, MAP1S, CDC42EP4, DAP, PRMT1, PKN1, TSEN34,
CTB-50L17.10, CIAO2B, FAM32A, RAB1B, DNAL4, SLC61A1, TMEM161A, PPP2R5B, UBXN6, UBTD1, ZNF768, TP53I13, DUS3L, UNC119, TSSC4, VARS2, ZER1, RPN2, MVB12A, YKT6, TPRA1, NCKIPSD, POLDIP3, SERTAD3, ACSS2,
PYGB, ZFYVE19, CTU2, OPRL1, SDR39U1, EPHB4, EMD, B4GAT1, NR2F6, C19orf53, TRIR, SSH3, CD2BP2, BTBD6, ARAF, LAMTOR1, BRAT1, CFL1, ZNF787, SNRPA, RHOT2, POFUT2, AGPAT1, GTF3C5, CLPP,
RNF167, NLRX1, NPEPL1, RPS11, EXOC3, TVP23C-CDRT4, OGFR, PTTG1IP, VMO1, RHBDD2, MGAT4B, FAU, GSS, TMEM63B, GAS2L1, AAAS, TAF6L, TAB1, STK11, MRPL28, YJU2B, AAMP, NDUFV1, TAF6, CTSZ
